# positive regulation of T-helper cell differentiation

Organism: Homo sapiens
Source: Harmonizome dataset GO Biological Process Annotations 2025
Set type: biological process
Association: gene-biological process associations from curated gene annotations
Measurement: association by literature curation

Any process that activates or increases the frequency, rate or extent of T-helper cell differentiation. (Gene Ontology, GO_0045624)

Genes (13):
RARA, CD80, NLRP3, CD86, IL18, CCL19, MALT1, SOCS5, TNFSF4, NFKBIZ, PRKCZ, NFKBID, ANXA1

Link: http://amigo.geneontology.org/amigo/term/GO:0045624
